GOBP_REGULATION_OF_T_CELL_APOPTOTIC_PROCESS
Mus musculus, MSigDB 2026.2.Mm, GO biological process

regulation of T cell apoptotic process

Exact source: GO:0070232

Members (46):
Ada, Adam8, Arg2, Bbc3, Blm, Bmp4, Casp8, Ccl5, Cd27, Cd274, Cd47, Dock8, Efna1, Fadd, Gimap8, Gpam, Hif1a, Ido1, Il7r, Jak3, Lgals3, Nfkbid, Pdcd7, Perp, Pip,
Pnp, Prelid1, Prkcq, Prkd2, Ptcra, Rag1, Ripk3, Rorc, Serpinb9, Siglec1, Slc46a2, St3gal1, Sval2, Tgfb2, Tnfrsf4, Tnfsf4, Trp53, Tsc22d3, Vhl, Wnt5a, Zc3h8
